Organism: Pseudomonas aeruginosa PAO1
Source: Gene Ontology annotations
Aspect: molecular function
Evidence codes: IEA electronic annotation

Genes annotated directly (1):
- ispD: enables, IEA

Further genes annotated to more specific terms (5):
- cca (multifunctional tRNA nucleotidyl transferase/2'3'-cyclic phosphodiesterase/2'nucleotidase/phosphatase)
- cdsA
- kdsB
- PA1090 (hypothetical protein)
- thiI (thiamine biosynthesis protein ThiI)

GO term: cytidylyltransferase activity
Catalysis of the transfer of a cytidylyl group to an acceptor.
Identifier: GO:0070567
Parent terms: is a nucleotidyltransferase activity
Child terms with annotated genes: phosphatidate cytidylyltransferase activity (1); CCA tRNA nucleotidyltransferase activity (2); 3-deoxy-manno-octulosonate cytidylyltransferase activity (1); 2-C-methyl-D-erythritol 4-phosphate cytidylyltransferase activity (1); molybdenum cofactor cytidylyltransferase activity (1); CCACCA tRNA nucleotidyltransferase activity (1)
